Gene set: Human alphaherpesvirus 1 deoxyuridine triphosphatase (gene: UL50)
Species: Homo sapiens
Database: Enrichr library Virus-Host PPI P-HIPSTer 2020
Set type: human proteins that interact, or are predicted to interact, with a virus or viral protein
Resource: http://phipster.org/

Genes (35):
- YWHAQ (tyrosine 3-monooxygenase/tryptophan 5-monooxygenase activation protein theta)
- HLA-DRA (major histocompatibility complex, class II, DR alpha)
- BAG3 (BAG cochaperone 3)
- PRKAA1 (protein kinase AMP-activated catalytic subunit alpha 1)
- ARHGEF4 (Rho guanine nucleotide exchange factor 4)
- ITGA4 (integrin subunit alpha 4)
- NPM1 (nucleophosmin 1)
- ARRB2 (arrestin beta 2)
- LILRB1 (leukocyte immunoglobulin like receptor B1)
- STAT3 (signal transducer and activator of transcription 3)
- LILRB2 (leukocyte immunoglobulin like receptor B2)
- YWHAZ (tyrosine 3-monooxygenase/tryptophan 5-monooxygenase activation protein zeta)
- EP300 (EP300 lysine acetyltransferase)
- YWHAE (tyrosine 3-monooxygenase/tryptophan 5-monooxygenase activation protein epsilon)
- SQSTM1 (sequestosome 1)
- VCAM1 (vascular cell adhesion molecule 1)
- EGFR (epidermal growth factor receptor)
- SRC (SRC proto-oncogene, non-receptor tyrosine kinase)
- GRB2 (growth factor receptor bound protein 2)
- AP2A1 (adaptor related protein complex 2 subunit alpha 1)
- YWHAH (tyrosine 3-monooxygenase/tryptophan 5-monooxygenase activation protein eta)
- ERVK-9 (endogenous retrovirus group K member 9)
- DUT (deoxyuridine triphosphatase)
- SUMO2 (small ubiquitin like modifier 2)
- YWHAG (tyrosine 3-monooxygenase/tryptophan 5-monooxygenase activation protein gamma)
- FN1 (fibronectin 1)
- SFN (stratifin)
- B2M (beta-2-microglobulin)
- TP53 (tumor protein p53)
- STAT1 (signal transducer and activator of transcription 1)
- KIR3DS1 (killer cell immunoglobulin like receptor, three Ig domains and short cytoplasmic tail 1)
- HLA-DMA (major histocompatibility complex, class II, DM alpha)
- ELAVL1 (ELAV like RNA binding protein 1)
- YWHAB (tyrosine 3-monooxygenase/tryptophan 5-monooxygenase activation protein beta)
- APP (amyloid beta precursor protein)
